regulation of branching morphogenesis of a nerve
Gallus gallus, Gene Ontology annotations

Any process that modulates the frequency, rate or extent of branching morphogenesis of a nerve.

Identifier: GO:2000172
Parent terms: is a regulation of morphogenesis of a branching structure
Regulates: regulates branching morphogenesis of a nerve
Child terms with annotated genes: positive regulation of branching morphogenesis of a nerve (1)
Aspect: biological process
Evidence codes: IEA electronic annotation

Genes annotated directly (1):
- LRRK2 (leucine rich repeat kinase 2): involved in, IEA

Further genes annotated to more specific terms (1):
MAP3K13
